# bilirubin transmembrane transporter activity

Organism: Canis lupus familiaris
Source: Gene Ontology annotations
Aspect: molecular function
Evidence codes: IEA electronic annotation

Enables the transfer of bilirubin from one side of a membrane to the other. Bilirubin is a linear tetrapyrrole produced in the reticuloendothelial system from biliverdin and transported to the liver as a complex with serum albumin. In the liver, bilirubin is converted to bilirubin bisglucuronide, which is excreted in the bile.

Genes annotated directly (1):
- ABCC2 (ATP binding cassette subfamily C member 2): enables, IEA

Identifier: GO:0015127
Parent terms: is a dicarboxylic acid transmembrane transporter activity
